N-acetylgalactosamine kinase activity
Sus scrofa, Gene Ontology annotations

Catalysis of the reaction: ATP + N-acetyl-D-galactosamine = ADP + N-acetyl-alpha-D-galactosamine 1-phosphate.

Identifier: GO:0033858
Parent terms: is a phosphotransferase activity, alcohol group as acceptor; is a carbohydrate kinase activity
Aspect: molecular function
Evidence codes: IEA electronic annotation

Genes annotated directly (1):
- GALK2 (galactokinase 2): enables, IEA
